Organism: Homo sapiens
Source: Harmonizome dataset COSMIC Cell Line Gene CNV Profiles
Set type: cell line
Association: gene-cell line associations by copy number variation of gene across cell lines
Measurement: copy number variation by microarray

High copy number (37):
POLR2B, NOA1, SPINK2, IGFBP7, PAICS, PDCL2, AASDH, NMU, SPMAP2L, HOPX, ARL9, PPAT, SRP72, CEP135, KDR, CLOCK, SRD5A3-AS1, SRD5A3, LOC644145, EXOC1, TMEM165, CRACD, MAGI2-AS3, MAGI2-AS2, KIT,
MIR548M, CHIC2, RPL21P44, GNAI1, GSX2, PDGFRA, CD36, GNAT3, ETV1, DGKB, REST, MAGI2

Low copy number (9):
AQP12B, AQP12A, DHDDS, LIN28A, KIF1A, CAPN10, GPR35, UGT2B28, EEF1DP3

Gene set: SW1783
disease: astrocytoma (Cell Line Ontology, CLO_0009191)
